Organism: Mus musculus (genes given as human orthologs)
Source: Harmonizome dataset Allen Brain Atlas Adult Mouse Brain Tissue Gene Expression Profiles
Set type: tissue
Association: gene-tissue associations by differential expression of gene across tissues
Measurement: gene expression by in situ hybridization

High expression (554):
GNG2, CLRN1, OPRK1, GNB4, SDK1, PON3, PRSS12, BMP8A, GALNT14, TYROBP, GPATCH1, ADD1, ADAM10, GXYLT2, POLR2K, RTN1, OR1S1, LNX1, HS3ST2, C17orf67, NAGK, HAAO, SPPL2C, SNRPB2, ZNF668,
PDRG1, IGSF21, TREM1, PGBD1, GPR155, UPK1A, CYB5A, ANKRA2, B3GNT2, WDR4, KLK5, METTL13, SLC22A24, SH3GL3, RMND5B, LRFN2, ITGA7, GPD2, PDE7B, KRT80, SLC41A2, LKAAEAR1, PADI1, SSBP3, GALNT2,
GNAO1, GBP5, PDGFA, KEL, BMP3, PPP2CB, TRIM14, STK32C, GASK1A, PTPRU, NKAP, RNF224, CPB1, ISLR2, SHPK, ARF1, DOK5, SSMEM1, SERINC4, OR4M1, CLIC5, GRIPAP1, CASK, XKR7, MOCS3,
DDA1, RTN4RL2, LAMB3, CDH13, NTNG2, PPP1R35, CELA2A, ERICH6, KREMEN1, JAZF1, CYLD, FBXL3, PKN1, CD47, CYP17A1, HGFAC, SELENOO, NUDT7, SERTAD1, CLEC4G, LCN6, TRAF4, CACNB1, GLOD5, UTP4,
ABI2, SPG11, IFNK, ACTG1, HSBP1, PSMD7, GTF2H3, SRPK3, PPP1R1A, SYT12, B3GALT2, SLC35F1, SFRP5, RARB, OSMR, PIP4K2C, CSNK2A1, CCKBR, RNF167, TGIF2LX, NBEA, PRKAG1, COCH, PDLIM1, LPCAT3,
PRPH2, MINDY2, TPD52, SYNGR4, RAB44, LRRK2, UTP25, SIGLEC10, GCNT2, SREBF2, C11orf97, C1orf185, ERCC8, MLF2, KIF17, CFAP299, SLC25A44, FHL2, MLLT10, AP3S1, APOM, NT5C2, PPFIA3, TCTN3, VOPP1,
SLC25A14, KRIT1, SLC35F3, GAS2L3, ESPNL, GADL1, TFEC, PHACTR1, RNF223, CWH43, PABPN1L, MEX3A, POU5F1, MED22, ST14, CCDC175, CD28, KCNK2, CACNB3, SATB2, ARPC3, BACE1, MAPK11, TNPO2, SERPINB4,
GPRC6A, CTCF, LRRIQ1, OR11H6, FRAS1, DNAH14, H2BC7, ASIC4, DLGAP3, VPS54, CTNNA1, SF3B5, ZNF317, LMBRD2, DKC1, ILF2, TRIM35, CHMP1A, DPPA5, SUMO3, PCDHGB1, MRPL44, SEMA4F, KIAA1217, ADAD1,
VCPIP1, KCTD11, IFRD1, OTUD6A, KCNMB4, VPS8, VPS26A, IL17A, TWIST1, FBXW9, RGS12, IQCC, SMARCC1, FIMP1, TPM3, CD2BP2, ZRANB3, SLITRK5, C10orf90, NDST1, POMK, CHST1, RUFY4, ATG16L1, ARHGAP23,
GFRA2, RXFP1, HTR2A, NPHP4, SHB, SEL1L, CWC25, RIOX2, PRRC1, NFYA, ZFAND3, CLSPN, PRKCI, DOCK3, SYNDIG1L, KCTD10, CIPC, HACE1, NKAPD1, IVNS1ABP, ASIC5, VPS4A, SLC15A1, CDH9, OR7C1,
SYNPR, NPAT, LIPG, PPP2R2C, ARHGDIA, EXOSC6, NOTCH1, KLK9, PFKP, GDF1, TMEM14A, ACO1, BATF2, ADCK1, FLRT1, CALN1, MICAL1, BFSP1, MUC20, DACH1, BNC1, INIP, SCN2A, SNX12, GRINA,
RALBP1, TNNT2, C1orf162, REG1A, GNB5, TEX10, ST6GALNAC6, CSTA, RBSN, CENPT, SDHB, TBC1D24, CCDC80, PCNX1, LZIC, RAB26, PDIA5, RUNX2, RASD2, MAMSTR, AP2A2, AGA, MRPL37, ACOT1, PNLIPRP2,
ZNF593, PPP1R12A, TOMM40, RAP2A, BAG4, HEBP1, DHX34, GPR158, MYADM, SLK, AMZ2, RAB7A, CHRND, CD3E, NANOS2, KIAA0319, STXBP5, PJA2, HES2, WSB2, PPAN, ACTN1, SAMD7, PHF14, C12orf71,
DDX19B, KLHL2, MINDY4, NNMT, MERTK, BAK1, HEATR3, CDK9, PPP1CA, RAI14, CHLSN, TUBA1B, ENC1, TET1, ZNF469, DCAF17, SNX18, RRM2, GK, RNF130, TBR1, CRX, EVC, SOX30, ZKSCAN8,
ELP5, NPTX1, ROGDI, ZNF428, TP53INP1, EPB42, THRA, DRD1, PCSK9, NAA16, FBXL16, SORBS2, TMEM255B, INSYN1, BUD13, PKDREJ, DAB2IP, CDIPT, ULBP1, CRNKL1, CIBAR1, GJB4, GINS3, TMEM256, PRKCZ,
BRD7, STK26, LDHA, TMPRSS7, CPNE4, RLN1, NIFK, DISC1, GDF5, MZB1, SYNE4, DRC9, KIF26A, DPM2, PRSS33, TGM4, FUT1, KLF14, ARL6IP5, MCAT, CHST11, ATP6V0C, POLR2E, BEND7, MED26,
AFG1L, FBXO6, JAK2, NOL4L, SERPINA9, POU2F2, P4HA1, RALY, KCNMB3, FYRD1, BET1L, ME3, ENTPD5, ROCK2, MCTP1, BMX, ZNF76, PDE1A, DUSP29, ARHGAP25, NPHS1, TRIM71, CRACR2A, GCM2, STUB1,
AFF3, EFNA1, GLYCTK, DUSP3, CNTLN, ZNF382, IFNA4, NMT2, AKAP6, TAAR5, PSMB10, MAN2B1, TMEM221, GIT1, BEST1, PTPRN, SMPD4, CEP20, DDOST, DUSP19, ADGRG7, SNRNP27, NGEF, RPTN, RCCD1,
NLRP4, FAR1, TRIQK, PRSS16, LCMT1, COL24A1, FAT1, TNNI3, ELFN2, ACKR2, TSNAX, DKK2, FRZB, YAP1, MCL1, NCALD, PDZRN4, OGFRL1, CHL1, AMFR, NDUFC2, SENP3, SIKE1, ZNF830, PDK1,
ADCY2, DKK3, HMGCR, RDH12, CACNA1B, AZIN1, LXN, RGS20, CWC22, B4GALT3, KCNT2, YPEL3, ANKZF1, PHPT1, GZMK, MED11, SLC33A2, KHDRBS3, STMN1, POLR1D, LRRN4, CADPS2, MNX1, CA12, EPN2,
ADRA2C, HIVEP1, NETO2, ANKLE2, ACTN4, FCER2, ABL1, NMT1, TMEM95, TTC29, PSRC1, XRCC6, CA3, DNASE2B, WDR17, SAMD12, RAG1, RUNX3, YEATS4, COL4A1, VPS53, SERPINA6, SUMO2, QTGAL, ASPG,
TTC9B, TRAPPC6B, BUB1B, COPS8, VRK1, SRR, SNCA, TLE4, KCNJ6, PIGW, PRR14, ZNF710, PSPH, RNASE6, ACTG2, KIAA1191, ARMC8, SDF2L1, RYBP, SDK2, SMOC2, SH3GLB2, GPRIN3, SLC68A1, ANGPT1,
OR5AR1, GRIK3, IDH3A, PER3

Low expression (611):
SULT6B1 FAM168B TAOK2 NAGA DDX55 ARMH1 VAMP1 PACSIN2 UNC13C PRSS42P SECTM1 CDC7 UPK1B HAL VSIG10 ZNF726 TTC38 PIP4P1 TIE1 TESPA1 ZBTB7B NUBPL DNAH5 CFD SIL1
FAU ELL3 CDK20 PIERCE2 LY86 MOGAT1 ZNF566 C1orf52 HAS2 IQSEC1 SGSM3 TTC4 IVD PAFAH1B3 WBP2NL PCDH10 PLCE1 OR14J1 RERE BLOC1S4 CABP4 CAMP TAFA4 CACFD1 DPYSL2
TOB2 ITGA2 FAM193A RANBP10 MPI KNDC1 SLC16A3 PAPPA TTLL1 DNAJC27 HEMGN PKD2L1 TEX11 SLC17A2 TMEM106C CLN6 TMEM145 PNPLA3 VEGFA C5orf46 PRKCSH CLDN4 WDR31 NUDT4 SLC29A4
TTLL7 ALPK3 RING1 PPIB CFL2 PDIA6 FNBP1 LRRD1 ARHGAP12 PLA2G7 RASSF4 SLC51A LIG3 HTRA2 TSPAN8 TUBD1 TRIM56 ORAI1 MMP14 USP40 SREBF1 DLX2 CIZ1 TSPAN6 SNX4
KLC4 C4orf46 SLC23A3 SPDYA LMTK1 OR52L1 ANXA4 CMAS PAK1 ANO2 PARP2 TBX22 GALE TMEM41A CAVIN4 CREB3L1 SPECC1 BEND6 SMG1 SHROOM1 MASP2 ST6GALNAC3 TMX4 NDRG3 SLC22A12
TRIM38 OSR2 SOWAHB PRPF38B GRK1 HDC CHPT1 ZFP91 PILRB FNDC11 PARVA SYTL3 OR13J1 GFAP GJB6 SLC25A34 SLC2A4 LAPTM4A KCTD8 UPK3B SLC13A3 ODF2 SPARCL1 FCHSD2 FBXO41
TXNRD1 NBEAL2 ANTKMT DENND1B RILP PHF2 RTRAF CECR2 TUBE1 FCN1 ATP10B UQCRFS1 BAIAP2L1 MMP15 CYP4F12 B9D2 PCID2 POLR2H PTGDS DPH6 STAT3 CRLF2 AHCYL2 TMEM225 REC114
ITGB5 DISP2 LOC100129924 SPTSSB DAAM2 TOM1L2 MRPL18 RANBP1 OR7C2 DNAH11 BPIFC EML3 NRXN1 NLRP3 CLK3 CCL25 DNAJC24 LRRC34 SENP1 FN1 SERINC5 EIF1B MFSD6L SNCG SLC4A9
P3H2 RICTOR LAMP2 ATP1B2 FABP12 FOXS1 MXRA8 FBXL9P FTCD PRUNE2 SPINK8 MYH13 TMPRSS11F SLC15A5 ST8SIA1 TNFRSF13C MAVS CLUH ZNF24 GPC6 CCND3 VARS1 MROH7 CRYBG1 SLURP1
DGCR2 RCL1 VWCE GLIPR2 VCP LEMD2 ERI2 ZC3HAV1 PKHD1 RBP1 HCN4 ABAT HLX RPS6KB2 BSDC1 CGNL1 COX4I1 TYW5 LAMP1 ACBD7 ATP6V1B2 PDE6C FAM181B PROM2 EEF1AKMT2
MACROH2A2 CLPSL2 LYRM4 UBA2 MRPS15 SETD1A TNRC6A PIEZO1 RUSF1 MAP3K20 TCF19 ALDH9A1 HENMT1 JUN TRMT2B DRAP1 ANK1 SLC38A2 XAB2 ARRDC1 TTR VWA5A LNPEP CES4A GLUL
C19orf38 CAPRIN2 GPRC5B OR1M1 PHLDB2 SIX6 GNL2 PHLDA1 CCKAR S100A16 TRIM28 CADPS PODXL2 TP73 CLHC1 LAX1 CD3D SLC25A39 LHX5 OAT LPIN1 NOL7 COLEC11 CDHR4 KDF1
SFRP2 ZNF780B GJB1 AGTRAP KCNJ16 PFKL WNT2B CSHL1 RUSC1 GPN3 PHLPP1 LRAT CEP41 CCDC92 PREX2 GPHA2 PRPS2 ASPNAT ATP1A2 HORMAD1 PGGHG PM20D2 TLCD3B OLIG2 PANK4
PRSS36 VPREB3 LETM2 ERAS VWA5B2 GDAP1L1 KIRREL2 ERICH6B CDC50B MMP3 CLK1 MARCO NSUN4 SMOC1 GPSM3 DLX5 CELSR3 OCM SMCO2 TRIM68 VWA8 FBXO44 CALHM4 TRAF5 WDR35
BCAN LOC100507656 RBM34 GDF11 GTPBP10 CEPT1 EPB41L3 RAB3GAP2 GOLGA5 KLC1 CREG1 TLN1 POLD4 CARS1 HSPE1 LRRC18 ZFTA PIGZ C2CD4A MED18 AGO3 MC3R CARMIL3 LCP2 CHTF18
LGI4 CLASP1 KL RINL SDSL CCDC120 TIMP2 TAFAZZIN RNF212 NFKBID SLC2A1 ABHD11 SERP1 MRAP2 AGO2 ARFIP1 COL16A1 TAS1R3 RARRES2 SLC25A30 TMEM25 HMGA1 PIGT PRRX2 STEAP2
FHDC1 AGO1 SUN1 VEGFB NDOR1 CTXN2 NDUFAF7 GJA1 TRMT1L SERPINF1 FADS2 OASL HERC3 ATP1A4 ARHGEF1 LOC728392 TEAD1 FAM89B TMEM229A CASKIN2 MYL9 ANXA5 OSBPL7 ATP11A PRXL2A
MFNG POU4F1 PMM1 PRR18 ZNF627 SLC25A41 ARHGAP6 SMPD2 SP1 TEKTL1 MUC6 PNKD SLC39A12 KCNA7 DDRGK1 SMTN PADI2 SKIDA1 TRAP1 IPO8 HEMK1 F2RL3 SSBP1 SRP19 TBC1D25
NUDCD2 RRP1B CMTM8 CDON OR13A1 KCNIP1 MKI67 EPAS1 YARS1 TPRA1 PRXL2B PNPLA6 VIM KLRG1 SLC39A14 TIMP3 PGBDF VSX2 SEMA6A FRRS1 CETN1 SLC24A4 PTGER3 SLC43A1 SGMS1
PDK4 KLK6 TRMT10A CLIC6 MANBA ZNF23 ZYG11A RPRD1B TRIM25 IFT172 MED12L USP21 GPT2 HMBOX1 NOL3 RASGRP4 PRSS58 PIGG GUCY2F MGMT BPGM S100A14 THEM4 TMEM184B PTPN13
SPINDOC SLC39A13 MAB21L2 WNT6 SAYSD1 PCNX4 AGBL1 F11 FBXL13 TEX26 KCNK15 ENSA SLC38A4 USP8 ADGRV1 MARCHF8 TFCP2 EN2 AQP4 ELOVL6 XCL1 PEPD CSRP2 TM9SF4 MIER1
UBN2 ZSCAN10 SNX9 TNNI3K ATP11C ZDHHC3 CAMK2D GABARAP MAP3K4 TINAGL1 HOXD9 UPP2 PRSS45P MTM1 BAZ2A KLHL14 LUC7L2 SLC4A2 ALDOC GPR62 PCYT1A FABP1 CBR1 PEG10 GPR37L1
FAM221A SASS6 DTD2 VPS35L MAD2L1 LYPLA1 TIMM21 BEGAIN ACTRT2 FAM174A C1QL2 KRTDAP FOXO4 ZXDC RNF115 DPT SERPINB1 PMP22 MMEL1 MROH1 LGALS3BP KCNN3 FCF1 NRSN1 CYP2C8
GLRA1 MYLK PCCA FGF8 NOTCH2 GUCY2D TPST2 MFSD2A MT-ND3 CFAP300 PLIN3 ICMT NDUFC1 TMEM114 TRPM3 CPLANE1 KCP SELENOV SYCE2 EFEMP1 PANX2 PSD2 TOMM40L ADGB MPLKIP
NUDT5 SLC34A1 CMKLR2 ANKRD52 MAGED2 IGSF10 PRLR ANKK1 LHX9 MAPK15 HEPACAM2

Gene list: Agranular insular area, ventral part, layer 6a
